Phenotype: spinal cord neural tube
Species: Danio rerio
Database: ZFIN single-gene phenotypes, by affected structure or process
Description: Portion of the posterior neural tube that gives rise to the spinal cord.
Identifier: ZFA:0007042
Parent terms: is a anatomical entity; is a portion of tissue; part of posterior neural tube
Aspect: zebrafish anatomy

Genes whose perturbation gives this phenotype (7):
- adgra2 (adhesion G protein-coupled receptor A2): (anterior region decreased distribution) adgra2<w192/w192> ZDB-PUB-150904-24
- glra4a (glycine receptor, alpha 4a): (increased amount) WT + MO1-glra4a ZDB-PUB-180728-2
- sox2 (SRY-box transcription factor 2): (neuron differentiation decreased process quality) sox2<zf3399/zf3399>; ml2Tg ZDB-PUB-200422-124; (neuron differentiation decreased process quality) ml2Tg + MO7-sox2 ZDB-PUB-200422-124
- rsph9 (radial spoke head component 9): (axoneme structure) rsph9<uw208/uw208> ZDB-PUB-161001-5
- trappc11 (trafficking protein particle complex subunit 11): (posterior side decreased amount) AB + MO1-trappc11 ZDB-PUB-230226-32
- brd2a (bromodomain containing 2a): (decreased distribution) AB + MO3-brd2a ZDB-PUB-170528-4
- cdx4 (caudal type homeobox 4): (anterior margin decreased distribution) cdx4<hi2188aTg/hi2188aTg> ZDB-PUB-150904-2; (anterior margin spatial pattern) cdx4<hi2188aTg/hi2188aTg> ZDB-PUB-150904-2
